microphthalmia with brain and digit anomalies
Homo sapiens, GenCC gene-disease validity submissions

Identifier: MONDO:0011936

Genes (1):
- BMP4 (bone morphogenetic protein 4): moderate (autosomal dominant, Ambry Genetics); strong (autosomal dominant, Ambry Genetics); strong (autosomal dominant, Labcorp Genetics (formerly Invitae)) PMID:18252212 PMID:21340693; moderate (autosomal dominant, Laboratory for Molecular Medicine); 3 more
